# PB2+

Organism: Homo sapiens
Source: DGIdb

Targets (5):
- TRPC5 (transient receptor potential cation channel subfamily C member 5): activator; GuideToPharmacology
- ASIC1 (acid sensing ion channel subunit 1): blocker; GuideToPharmacology
- CACNA1C (calcium voltage-gated channel subunit alpha1 C): blocker; GuideToPharmacology
- CACNA1E (calcium voltage-gated channel subunit alpha1 E): blocker; GuideToPharmacology
- CACNA1B (calcium voltage-gated channel subunit alpha1 B): blocker; GuideToPharmacology
